ABprpaapapp
Caenorhabditis elegans, WormBase anatomy annotations

embryonic cell

Identifier: WBbt:0006292
Parent terms: is a embryonic cell

Genes expressed here (4):
- egl-18 (Putative transcription factor egl-18): WBPaper00004833
- elt-6 (Transcription factor elt-6): WBPaper00004833
- hcp-3 (Histone H3-like centromeric protein hcp-3): uncertain, WBPaper00005281
- ten-1 (EGF-like domain-containing protein;Teneurin-1;Tox-GHH domain-containing protein): WBPaper00025239
